# 46,XY sex reversal 3

Organism: Rattus norvegicus
Source: Rat Genome Database disease ontology annotations
Evidence codes: ISO sequence orthology

A 46 XY sex reversal characterized by an XY karyotype, phenotypically female genitalia and failure to develop secondary sexual characteristics at puberty including menstruation that has material basis in heterozygous mutation in the NR5A1 gene on chromosome 9q33.3.

Genes annotated directly (3):
- Gata4 (GATA binding protein 4): ISO from ClinVar PMID:18672102
- Nr5a1 (nuclear receptor subfamily 5, group A, member 1): ISO from OMIM; ISO from ClinVar PMID:10369247
- Zfpm2 (zinc finger protein, multitype 2): ISO from ClinVar PMID:25741868

Identifier: DOID:0111772
Synonyms: 46,XY Gonadal Dysgenesis, Complete or Partial, With or Without Adrenal Failure; 46,XY Sex Reversal, Partial or Complete, NR5A1-Related; DISORDER OF SEX DEVELOPMENT, 46,XY, NR5A1-RELATED; SRXY3; XY sex reversal, with or without adrenal failure
Parent terms: is a autosomal dominant disease; is a 46,XY complete gonadal dysgenesis
